Disease: interstitial lung disease
Species: Danio rerio
Database: Alliance of Genome Resources disease annotations
Description: A lung disease that is characterized by inflammation and altered lung interstitium compromising pulmonary function and often has symptom shortness of breath, dyspnea, and/or cough.
Identifier: DOID:3082
Synonyms: alveolitis; diffuse parenchymal lung diseases; ILD; interstitial lung diseases; interstitial pneumonia; interstitial pneumonias
Parent terms: is a connective tissue disease; is a lung disease
Child terms with annotated genes: interstitial lung disease 2 (1); autoimmune interstitial lung, joint, and kidney disease (1); pneumoconiosis (64); granulomatosis with polyangiitis (11); pulmonary sarcoidosis (68); Langerhans-cell histiocytosis (1); idiopathic interstitial pneumonia (11); bronchiolitis obliterans (29); pulmonary fibrosis (161); extrinsic allergic alveolitis (22); Goodpasture syndrome (50)
Evidence codes: IEA electronic annotation

Associated genes (73):
- ccl38.6 (chemokine (C-C motif) ligand 38, duplicate 6): implicated via orthology, IEA based on Ccl2 (Rno) | marker via orthology, IEA based on CCL2 (Hsa)
- kitb (KIT proto-oncogene, receptor tyrosine kinase b): marker via orthology, IEA based on KIT (Hsa)
- il13 (interleukin 13): implicated via orthology, IEA based on IL13 (Hsa)
- ccl35.2 (chemokine (C-C motif) ligand 35, duplicate 2): implicated via orthology, IEA based on Ccl2 (Rno)
- mif (macrophage migration inhibitory factor): implicated via orthology, IEA based on MIF (Hsa)
- il1b (interleukin 1, beta): marker via orthology, IEA based on Il1b (Rno)
- cd28 (CD28 molecule): marker via orthology, IEA based on CD28 (Hsa)
- hmox1a (heme oxygenase 1a): marker via orthology, IEA based on HMOX1 (Hsa)
- ccr11.1 (chemokine (C-C motif) receptor 11.1): marker via orthology, IEA based on CCR5 (Hsa); IEA based on CCR2 (Hsa)
- c3a.4 (complement C3a, tandem duplicate 4): marker via orthology, IEA based on C3 (Hsa)
- im:7151449 (im:7151449): marker via orthology, IEA based on C4BPA (Hsa)
- alox5b.1 (arachidonate 5-lipoxygenase b, tandem duplicate 1): implicated via orthology, IEA based on Alox5 (Rno)
- chia.4 (chitinase, acidic.4): marker via orthology, IEA based on CHIT1 (Hsa)
- si:ch73-217n20.1 (si:ch73-217n20.1): marker via orthology, IEA based on C4BPA (Hsa)
- ctssl (cathepsin S, like): marker via orthology, IEA based on CTSS (Hsa)
- smad3a (SMAD family member 3a): marker via orthology, IEA based on Smad3 (Rno)
- sftpbb (surfactant protein Bb): implicated via orthology, IEA based on SFTPB (Hsa)
- alox5b.3 (arachidonate 5-lipoxygenase b, tandem duplicate 3): implicated via orthology, IEA based on Alox5 (Rno)
- il4r.1 (interleukin 4 receptor, tandem duplicate 1): implicated via orthology, IEA based on IL4R (Hsa)
- gzm3.2 (granzyme 3, tandem duplicate 2): marker via orthology, IEA based on CMA1 (Hsa)
- vtnb (vitronectin b): marker via orthology, IEA based on VTN (Hsa)
- nr3c1 (nuclear receptor subfamily 3, group C, member 1 (glucocorticoid receptor)): marker via orthology, IEA based on NR3C1 (Hsa)
- il1fma (interleukin-1 family member A): marker via orthology, IEA based on IL1RN (Hsa)
- tnfb (tumor necrosis factor b (TNF superfamily, member 2)): implicated via orthology, IEA based on TNF (Hsa)
- ccr2 (C-C motif chemokine receptor 2): marker via orthology, IEA based on CCR2 (Hsa); IEA based on CCR5 (Hsa)
- chia.5 (chitinase, acidic.5): marker via orthology, IEA based on CHIT1 (Hsa)
- ctss2.1 (cathepsin S, ortholog2, tandem duplicate 1): marker via orthology, IEA based on CTSS (Hsa)
- ap3b1b (adaptor related protein complex 3 subunit beta 1b): implicated via orthology, IEA based on AP3B1 (Hsa)
- ap3b1a (adaptor related protein complex 3 subunit beta 1a): implicated via orthology, IEA based on AP3B1 (Hsa)
- ccn2a (cellular communication network factor 2a): marker via orthology, IEA based on Ccn2 (Rno)
- c3b.1 (complement C3b, tandem duplicate 1): marker via orthology, IEA based on C3 (Hsa)
- chia.3 (chitinase, acidic.3): marker via orthology, IEA based on CHIT1 (Hsa)
- il6 (interleukin 6 (interferon, beta 2)): marker via orthology, IEA based on Il6 (Rno)
- hmox1b (heme oxygenase 1b): marker via orthology, IEA based on HMOX1 (Hsa)
- alox5b.2 (arachidonate 5-lipoxygenase b, tandem duplicate 2): implicated via orthology, IEA based on Alox5 (Rno)
- il17rc (interleukin 17 receptor C): marker via orthology, IEA based on IL17RC (Hsa)
- tlr9 (toll-like receptor 9): marker via orthology, IEA based on TLR9 (Hsa)
- cblb (Cbl proto-oncogene B, E3 ubiquitin protein ligase): implicated via orthology, IEA based on CBLB (Hsa)
- smad3b (SMAD family member 3b): marker via orthology, IEA based on Smad3 (Rno)
- hgfa (hepatocyte growth factor a): implicated via orthology, IEA based on HGF (Hsa)
- tnfa (tumor necrosis factor a (TNF superfamily, member 2)): implicated via orthology, IEA based on TNF (Hsa)
- abca3b (ATP binding cassette subfamily A member 3b): implicated via orthology, IEA based on ABCA3 (Hsa)
- wu:fl23c11 (wu:fl23c11): marker via orthology, IEA based on IL17RC (Hsa)
- mbl2 (mannose binding lectin 2): marker via orthology, IEA based on SFTPD (Hsa)
- ctss1 (cathepsin S, ortholog 1): marker via orthology, IEA based on CTSS (Hsa)
- bdnf (brain derived neurotrophic factor): marker via orthology, IEA based on BDNF (Hsa)
- atm (ATM serine/threonine kinase): implicated via orthology, IEA based on ATM (Hsa)
- ngfb (nerve growth factor b (beta polypeptide)): marker via orthology, IEA based on NGF (Hsa)
- vtna (vitronectin a): marker via orthology, IEA based on VTN (Hsa)
- c3a.3 (complement C3a, tandem duplicate 3): marker via orthology, IEA based on C3 (Hsa)
- c3a.1 (complement C3a, tandem duplicate 1): marker via orthology, IEA based on C3 (Hsa)
- ccl38.1 (chemokine (C-C motif) ligand 38, duplicate 1): implicated via orthology, IEA based on Ccl2 (Rno) | marker via orthology, IEA based on CCL2 (Hsa)
- nos2a (nitric oxide synthase 2a, inducible): marker via orthology, IEA based on NOS2 (Hsa)
- serpine1 (serpin peptidase inhibitor, clade E (nexin, plasminogen activator inhibitor type 1), member 1): implicated via orthology, IEA based on SERPINE1 (Hsa)
- c3a.2 (complement C3a, tandem duplicate 2): marker via orthology, IEA based on C3 (Hsa)
- mmp9 (matrix metallopeptidase 9): marker via orthology, IEA based on MMP9 (Hsa)
- epx (eosinophil peroxidase): marker via orthology, IEA based on MPO (Hsa)
- tgfb1b (transforming growth factor, beta 1b): marker via orthology, IEA based on TGFB1 (Hsa) | implicated via orthology, IEA based on TGFB1 (Hsa)
- rca2.1 (regulator of complement activation group 2 gene 1): marker via orthology, IEA based on C4BPA (Hsa)
- sftpba (surfactant protein Ba): implicated via orthology, IEA based on SFTPB (Hsa)
- rca2.2 (regulator of complement activation group 2 gene 2): marker via orthology, IEA based on C4BPA (Hsa)
- kita (KIT proto-oncogene, receptor tyrosine kinase a): marker via orthology, IEA based on KIT (Hsa)
- chia.1 (chitinase, acidic.1): marker via orthology, IEA based on CHIT1 (Hsa)
- tgfb1a (transforming growth factor, beta 1a): marker via orthology, IEA based on TGFB1 (Hsa), Tgfb1 (Rno) | implicated via orthology, IEA based on TGFB1 (Hsa); IEA based on Tgfb1 (Rno)
- ctss2.2 (cathepsin S, ortholog 2, tandem duplicate 2): marker via orthology, IEA based on CTSS (Hsa)
- hgfb (hepatocyte growth factor b): implicated via orthology, IEA based on HGF (Hsa)
- mpx (myeloid-specific peroxidase): marker via orthology, IEA based on MPO (Hsa)
- hbba2 (hemoglobin, beta adult 2): implicated via orthology, IEA based on HBB (Hsa)
- chia.2 (chitinase, acidic.2): marker via orthology, IEA based on CHIT1 (Hsa)
- nos2b (nitric oxide synthase 2b, inducible): marker via orthology, IEA based on NOS2 (Hsa)
- c3b.2 (complement C3b, tandem duplicate 2): marker via orthology, IEA based on C3 (Hsa)
- c3a.6 (complement C3a, tandem duplicate 6): marker via orthology, IEA based on C3 (Hsa)
- ngfa (nerve growth factor a (beta polypeptide)): marker via orthology, IEA based on NGF (Hsa)

Further genes annotated to more specific terms (220):
il10, ada, zgc:153993, si:zfos-411a11.2, dusp1, apoa1a, alox5a, cyp2y3, gc, bcl2a, badb, fam111a.1, mhc2d8.45b1, ift88, dre-mir-184-1, rtel1, mmp30, gstm.1, si:ch211-226m16.2, tncb, smad4a, mapk14b, tert, ep300b, hspd1,
muc5d, cxcl12a, vegfaa, keap1b, igfbp5a, mapta, apcs, mmp13b, foxp3b, crlf2, braf, si:cabz01093077.1, hbaa2, gbgt1l1, bada, chrm3b, tnca, tnfrsf1b, ntf3, cxcl11.1, vipb, ccl39.6, il17a/f1, hsp70.1, maptb,
elna, ephx5, csf1a, chrm3a, f3a, vegfab, rapgef1a, pot1, cxcr3.3, brd4, smad6a, cxcl8b.1, hsp70.3, ptk2ba, smad6b, cxcl14, vip, cxcr3.2, serpine2, baxa, igf1, twist1a, egr1, crp5, smad4b,
cflara, cdh31, egfra, gstp1.2, si:ch73-208g10.1, cxcl11.5, lta, plaua, il17a/f3, roraa, selp, f3b, mhc2dab, copa, igfbp5b, smad2, ace, prkcba, ddr1, ep300a, ephx1, ptk2bb, nkx2-5, parp1, edn1,
tnfrsf1a, stat3, igfbp3, nedd4l, tgfbr2a, cxcl8a, cd36, b3gat1a, tlr2, cxcl11.8, cxcl11.3, fosl2, anxa1d, cdh28, cxcr3.1, dnm1l, crp7, cyba, nfe2l2a, csf1rb, tgfa, crp3, tfpia, cxcl11.7, ccl35.1,
ccr7, cxcl32b.1, cftr, csf1b, mtor, itga4, csf1ra, ptgs2b, ehmt2, mhc2dcb, stat1a, twist1b, clu, agtr1b, mmp14a, anxa1a, mapk14a, vwf, jag1b, apoa1b, si:dkey-30c15.12, top2a, hspa1b, tap1, ntrk2a,
hsp70l, tgfbr2b, cd40lg, col1a1b, slit2, ccl19a.2, mmp14b, cysltr1, mhc2dgb, crp6, cxcl11.6, cxcl12b, mapk8a, hsp90ab1, gbgt1l9, arpc2, ntrk2b, hbba1.2, mfn2, marco, hbl2, fam111a.2, syk, col1a2, icam3,
plaub, ntrk1, cxcl8b.3, hbae1.1, gstp1.1, bdkrb1, hbl4, cat, keap1a, kif3a, setd2, cdh1, mhc2dbb, mapk8b, cxcl11.4, il15, gstm.2, hnrnpa3, foxp3a, hbaa1, pdgfra, ccl19b, ccl19a.1, slc40a1, agt,
sele, anxa1c, akt1, nod2, il1rl1, hbl1, crp4, col1a1a, rapgef1b, hsp90aa1.1, il17a/f2, thbd, prkcbb, anxa1b, ptgs2a, hsp90aa1.2, notch1b, rorab, hbae4, fgfr2
